# Severe intellectual disability and progressive spastic paraplegia ORPHA:280763

Organism: Homo sapiens
Source: Enrichr library Orphanet Augmented 2021
Set type: genes associated with a disease
Resource: http://www.orphadata.org/

Genes (104):
CYP20A1, CRLF3, ZBTB24, MITD1, RBM48, MED17, ZMYM6, ZNF557, ZNF766, TADA2A, HINFP, ZNF7, TRMT2B, DBR1, AP4B1, TRNT1, PRPF3, GABPB1, MRPS17P1, TBCCD1, ZNF394, ZNF674, MTO1, GVQW1, MCPH1,
ZNF527, GMEB1, AP4M1, DFFB, USP15, CWF19L1, ZNF383, RRN3P3, TAF8, KIN, DCLRE1C, ZNF789, TUBD1, ZNF169, ISY1, LSM8, GABPB2, ZSCAN25, ZCCHC8, CSKMT, MED6, ZNF669, LLPH, TRNAU1AP, RBBP5,
ZC3H8, SNIP1, PIGB, ZNF101, HAUS3, ZBTB3, MTPAP, PABIR3, DDX50P1, ABHD1, ZNF200, VTI1A, AP4S1, TRMT10B, LINS1, MCM9, CNOT2, RRP8, OSGEP, TAMM41, EDRF1, FDXACB1, SEC22A, ZNF765, METTL6,
PPHLN1, THAP6, STAG3L2, RAD9B, ZNF430, QTRT2, EXOG, ZCCHC4, MTFMT, NGLY1, TRPM7, DDX55, TYW5, NOL9, STAG3L3, AP4E1, TIMM23B, LBHD1, POLG2, BMS1P4, ABHD18, PGBD4, CENATAC, ATP6V0A2, RNASEH2B,
PCBD2, ZBTB35, CEP135, MTRF1
